# spinal cord lumen

Organism: Mus musculus
Source: Alliance of Genome Resources curated wild-type expression
Aspect: anatomical structure

Genes expressed here (5):
- Ptprz1 (protein tyrosine phosphatase receptor type Z, polypeptide 1): (TS23, immunohistochemistry) PMID:23624942
- Tec (tec protein tyrosine kinase): (TS22, RNA in situ) PMID:9419413; (TS20, RNA in situ) PMID:9419413
- Fut4 (fucosyltransferase 4): (TS23, immunohistochemistry) PMID:23624942; (TS21, immunohistochemistry) PMID:23624942; 1 more
- Foxb1 (forkhead box B1): (TS22, knock-in reporter) PMID:9136764; (TS26, knock-in reporter) PMID:9136764; 1 more
- Zeb2 (zinc finger E-box binding homeobox 2): (TS20, RNA in situ) PMID:16957952

Identifier: EMAPA:25042
Parent terms: part of spinal cord
